positive regulation of muscle cell differentiation (GO:0051149)
Danio rerio, FishEnrichr library GO Biological Process 2018

Set type: genes annotated to a Gene Ontology biological process

Genes (9):
- myog (myogenin)
- ripor2 (RHO family interacting cell polarization regulator 2)
- myod1 (myogenic differentiation 1)
- myf5 (myogenic factor 5)
- prdm1a (PR domain containing 1a, with ZNF domain)
- rbm24a (RNA binding motif protein 24a)
- myf6 (myogenic factor 6)
- mapk14b (mitogen-activated protein kinase 14b)
- mapk14a (mitogen-activated protein kinase 14a)
